microRNA set: CHD2
Species: Homo sapiens
Database: miEAA, NPInter mature

microRNAs (50):
- hsa-miR-103a-2-5p
- hsa-miR-107
- hsa-miR-1290
- hsa-miR-133a-3p
- hsa-miR-133b
- hsa-miR-138-2-3p
- hsa-miR-142-3p
- hsa-miR-143-3p
- hsa-miR-145-3p
- hsa-miR-15a-3p
- hsa-miR-15b-3p
- hsa-miR-16-1-3p
- hsa-miR-1914-3p
- hsa-miR-195-3p
- hsa-miR-19a-3p
- hsa-miR-19b-1-5p
- hsa-miR-200b-3p
- hsa-miR-200c-3p
- hsa-miR-205-3p
- hsa-miR-214-3p
- hsa-miR-30a-3p
- hsa-miR-30d-3p
- hsa-miR-30e-3p
- hsa-miR-3125
- hsa-miR-3164
- hsa-miR-3167
- hsa-miR-3169
- hsa-miR-323a-3p
- hsa-miR-361-3p
- hsa-miR-370-3p
- hsa-miR-377-3p
- hsa-miR-378a-5p
- hsa-miR-424-3p
- hsa-miR-4289
- hsa-miR-429
- hsa-miR-4327
- hsa-miR-450a-1-3p
- hsa-miR-497-3p
- hsa-miR-498-5p
- hsa-miR-500a-3p
- hsa-miR-551b-3p
- hsa-miR-5590-3p
- hsa-miR-616-3p
- hsa-miR-617
- hsa-miR-6838-5p
- hsa-miR-6893-3p
- hsa-miR-759
- hsa-miR-761
- hsa-miR-876-3p
- hsa-miR-892a
